# PMC5038858 F3

Organism: Homo sapiens
Source: Enrichr library PFOCR Pathways 2023
Set type: genes read from a pathway figure of a published paper
Resource: https://pfocr.wikipathways.org/

Genes (10):
NOTCH2, NOTCH4, NOTCH1, NES, HEY1, HES1, HEY2, HES5, CS, NOTCH3

Study: PMC5038858
